Organism: Mus musculus
Source: miEAA, GO Annotations indirect mature

microRNAs (2):
mmu-miR-324-3p, mmu-miR-26a-5p

microRNA set: guanylyltransferase activity (GO:0070568)
